cholesterol biosynthetic process
Xenopus tropicalis, Gene Ontology annotations

The chemical reactions and pathways resulting in the formation of cholesterol, cholest-5-en-3 beta-ol, the principal sterol of vertebrates and the precursor of many steroids, including bile acids and steroid hormones.

Identifier: GO:0006695
Synonyms: cholesterol anabolism; cholesterol biosynthesis; cholesterol formation; cholesterol synthesis
Parent terms: is a cholesterol metabolic process; is a sterol biosynthetic process; is a secondary alcohol biosynthetic process
Aspect: biological process
Evidence codes: IBA biological aspect of ancestor; IEA electronic annotation; ISS sequence or structural similarity

Genes annotated directly (3):
- insig2 (insulin induced gene 2): acts upstream of or within, ISS | involved in, IBA
- mvd (mevalonate diphosphate decarboxylase): acts upstream of or within, IEA
- nsdhl (NAD(P) dependent 3-beta-hydroxysteroid dehydrogenase NSDHL): acts upstream of or within, IEA

Genes annotated directly: acts upstream of or within, IEA | involved in, IBA (5):
- dhcr7 (7-dehydrocholesterol reductase)
- lbr (lamin B receptor)
- lss (lanosterol synthase (2,3-oxidosqualene-lanosterol cyclase))
- pmvk (phosphomevalonate kinase)
- tm7sf2 (transmembrane 7 superfamily member 2)

Genes annotated directly: involved in, IBA (10):
- fdft1 (farnesyl-diphosphate farnesyltransferase 1)
- LOC100497262 (cholesterol 25-hydroxylase-like protein 1, member 1)
- ch25h (cholesterol 25-hydroxylase)
- insig1 (insulin induced gene 1)
- ebp (EBP, cholestenol delta-isomerase)
- msmo1 (methylsterol monooxygenase 1)
- dhcr24 (24-dehydrocholesterol reductase)
- sc5d (sterol-C5-desaturase)
- LOC100497425 (cholesterol 25-hydroxylase-like protein 1, member 2)
- hsd17b7 (hydroxysteroid (17-beta) dehydrogenase 7)
